substance dependence
Drosophila melanogaster, Alliance of Genome Resources disease annotations

A substance-related disorder that involves the continued use of alcohol or other drugs despite problems related to use of the substance.

Identifier: DOID:9973
Synonyms: substance addiction
Parent terms: is a substance-related disorder
Child terms with annotated genes: alcohol dependence (131); nicotine dependence (63); drug dependence (103)
Evidence codes: IEA electronic annotation

Associated genes (4):
- CrebB (Cyclic-AMP response element binding protein B): implicated via orthology, IEA based on Creb1 (Rno)
- vis (vismay): implicated via orthology, IEA based on CUP9 (Sce)
- achi (achintya): implicated via orthology, IEA based on CUP9 (Sce)
- hth (homothorax): implicated via orthology, IEA based on CUP9 (Sce)

Further genes annotated to more specific terms (206):
5-HT1B, CG34274, NPFR, amd, Cyp6a16, Arr1, AP-2mu, Cyp303a1, Cyp6a20, raptor, Eaat2, Cyp304a1, Gabat, clt, Cyp9b2, GstT4, CG8839, Cyp6w1, CCAP-R, trp, Dop1R1, stj, E(bx), put, Fadd,
kay, Gad1, Arr2, Dh44-R1, Dh44-R2, krz, GABA-B-R2, cv-2, Ca-Ma2d, Acbp3, Ten-m, dlg1, Rdl, Dop1R2, dl, CG10863, CG5191, AstC-R2, NKAIN, nAChRbeta1, Acbp2, Cam, ple, sut2, CG10226,
CG4829, Ace, CG41520, GstT3, GluRIB, CG9436, Cyp305a1, CG8916, Apc, Cyp6a9, nAChRalpha2, NUCB1, Cyp6a17, CG6980, CG7910, CG31294, Nmdar1, Irk1, Cyp9h1, norpA, CG17754, Gprk1, Cyp6a13, nAChRalpha3, Src42A,
Fdh, mGluR, CG7900, Cyp6a19, Fas2, Cyp6d5, mAChR-A, Ca-alpha1D, Cyp6g1, Cyp9b1, nAChRalpha4, Lap1, brm, Fkbp59, Arc2, Mdr49, SerT, Toll-9, Cyp6a21, Cyp6a8, homer, CG6800, Acbp1, CG14015, Cyp6a14,
Est-P, Shab, Cyp9f3, Alk, CG32809, GstT2, GABA-B-R1, Gat, Octalpha2R, per, capu, Ddc, Trpgamma, comt, SecCl, 5-HT2B, Gprk2, dnc, Glut1, tau, arm, Apc2, Dif, alpha-Est5, trpl,
Cyp9c1, Akt, alpha-Est3, Epac, Smox, Nrx-1, PMCA, sick, InR, Cyp9f2, CG7882, Cyp6a22, pins, Trhn, ss, AGO1, GstT1, Fim, Tl, Mdr65, nAChRalpha5, Ent1, Ggt-1, Jhedup, nAChRbeta3,
AstA-R2, CG32683, Egfr, Cyp6g2, CG7655, Appl, nAChRalpha1, cyc, nAChRalpha7, Sirt1, Cyp6d4, RSG7, Cyp6a23, AstA-R1, nan, Dop2R, cin, Fign, DAT, byn, Sirt2, rl, Ten-a, pasha, vn,
ARY, inaE, nAChRalpha6, Grd, phtm, Cyp18a1, Lcch3, Mdr50, CG15537, Aldh, CG34297, CG17636, CG4757, CG5112, Tehao, nAChRbeta2, Rbpn-5, S6k, alpha-Est4, Acbp4, CG31495, stol, gb, sr, sNPF-R,
Dsp1, GluRIA, Nmdar2, 5-HT1A, Cyp6a18, TkR99D
